# GOBP_GROWTH_HORMONE_RECEPTOR_SIGNALING_PATHWAY_VIA_JAK_STAT

Organism: Mus musculus
Source: MSigDB 2026.2.Mm, GO biological process

growth hormone receptor signaling pathway via JAK-STAT

Members (12):
- Cul5 (cullin 5)
- Stat6 (signal transducer and activator of transcription 6)
- Jak1 (Janus kinase 1)
- Rnf7 (ring finger protein 7)
- Jak3 (Janus kinase 3)
- Stat5b (signal transducer and activator of transcription 5B)
- Stat5a (signal transducer and activator of transcription 5A)
- Ghr (growth hormone receptor)
- Stat3 (signal transducer and activator of transcription 3)
- Jak2 (Janus kinase 2)
- Socs2 (suppressor of cytokine signaling 2)
- Tyk2 (tyrosine kinase 2)

Exact source: GO:0060397
